Organism: Macaca mulatta
Source: Gene Ontology annotations
Aspect: cellular component
Evidence codes: IEA electronic annotation

Genes annotated directly: located in, IEA (4):
- DGAT2 (diacylglycerol O-acyltransferase 2)
- MOGAT2 (monoacylglycerol O-acyltransferase 2)
- MOGAT3 (monoacylglycerol O-acyltransferase 3)
- PIK3R1 (phosphoinositide-3-kinase regulatory subunit 1)

GO term: perinuclear endoplasmic reticulum membrane
The membrane of the perinuclear endoplasmic reticulum, which is the portion of endoplasmic reticulum, the intracellular network of tubules and cisternae, that occurs near the nucleus.
Identifier: GO:1990578
Synonyms: perinuclear ER membrane
Parent terms: is a organelle membrane; part of endoplasmic reticulum membrane; part of perinuclear endoplasmic reticulum
